Gene list: Thoracic outlet syndrome
Species: Homo sapiens
Database: Enrichr library Rare Diseases AutoRIF ARCHS4 Predictions
Set type: genes associated with a disease
Resource: https://amp.pharm.mssm.edu/geneshot/

Genes (200):
CYP2D6, CFHR5, SERPINA4, C4BPA, MGAT4B, H6PD, TNFRSF1A, AOX1, C8B, BOK, TRIM25, LASP1, ITIH3, GJB1, F12, PNPLA6, SERPIND1, CES1, HSD17B6, ILRUN, C8A, HAO1, ALB, ACAA1, LAMP1,
LRG1, TMEM127, APCS, CFH, ANG, ASL, POR, FGB, TGOLN2, CFI, RXRA, INHBC, ABCB4, AFM, APOH, BAAT, VTN, NUCB1, CYP4F2, HRG, MST1, SDS, GRINA, CHMP4B, APOC4-APOC2,
SLC22A1, C3, F11, MGAT1, PON1, PROC, CFHR4, C4A, MBL2, TDO2, CYP4A11, PLGLB2, FMO3, HPN, SERPINA7, SLC66A2, GRN, CYP8B1, F5, BHMT2, ZDHHC5, HPR, APOA5, TAT, F9,
A1CF, IL13RA1, PLG, C2, TMEM63B, SAA4, UROC1, CYP27A1, CEBPB, ADH6, HGFAC, CYP2C8, AGXT2, TFE3, ORM1, UGT2B10, ALDH4A1, GLUD1, SERPINC1, UPF1, ABCG8, SELENOP, APOC3, OTC, SERPINA1,
CYP4F3, AKR1C4, APOC2, ACOT12, DPYS, ADH1B, OAF, SIRPA, CYP2E1, GYS2, UGT2B7, CPB2, SLC2A2, LDHD, ATRN, FGA, RAB5C, TMBIM1, TNIP1, ASGR2, ACOX2, SLC38A3, AGXT, C3P1, CYP2C9,
SLCO1B1, F7, ACSM5, HAO2, SLC25A47, ORM2, C4B, CFHR2, MAPKAPK2, NR1I2, SERPINF2, SEC16B, ACSL1, ARHGEF10L, ITIH1, HP, SURF4, RP5-966M1.6, G6PC1, UGT1A4, FGG, PC, C9, GLYCTK, RBP4,
FURIN, PLEKHM2, F13B, EPHX1, ISY1-RAB43, PCK2, ARG1, ADH1A, SERPINA11, TF, ARHGEF11, PRODH2, MST1P2, GAA, P4HB, MTND4P20, CFB, FTCD, ITIH2, NR1H4, MINK1, UGT2B4, CFHR3, HPD, HGD,
OGFR, APOC1, HPX, SLC22A7, MAT1A, PCYT2, OSGIN1, AMBP, ANGPTL3, AGT, CERS2, SLC39A14, RP4-608O15.3, C1RL, NAGLU, SDF4, ASGR1, F2, MOGS, ITIH4, CLPTM1, TOM1, KNG1, FGL1, PAH
